Gene list: 18667080-TableS2
Species: Homo sapiens
Database: Harmonizome dataset GeneSigDB Published Gene Signatures
Study: PMID:18667080
Link: http://genesigdb.org/genesigdb/signaturedetail.jsp?signatureId=18667080-TableS2
Set type: PubMedID
Association: gene-PubMedID associations by PubMedID of publication reporting gene signature
Measurement: association by data aggregation

Genes (783):
FZD7, DND1, ZNF24, PSMA3, SRSF2, CEP76, ITGB3BP, PRDX1, DERL2, DDX39B, LZTS1, TCF7L2, OLFM4, CDKN1C, MAGED2, SAYSD1, ENPP2, ITGB1BP1, EGR1, CALB2, SLC24A2, FRZB, ECT2, SMARCA2, NUDT6,
PLAUR, TTF1, MID1, BAZ1A, RAB31, GTPBP4, DTL, CALM1, SCRN1, CAPN3, TIMM17A, PSMB9, PSMB10, NRBF2, CA12, SMAD1, ZCCHC24, CEP55, PTS, EIF3I, NAV2, IPO7, MYCBP, NAA35, TYRP1,
TOX, PTTG1, RAB11A, TYMS, SLC6A13, NPEPPS, FBXW7, ADORA2B, RNF141, SUMO1, HDAC9, STAT3, CAMK2N1, KIF15, SIRT3, NACA4P, SYNJ1, MCM4, FYN, SOX9, MIPEP, ASPN, MSH3, UFSP2, GNRHR,
PMAIP1, DLEU2, NFATC1, TMEM14B, PSMA5, EDNRA, LSM3, TMEM126B, IGFBP5, SYDE1, SLC2A3, EDNRB, UBR7, ANXA4, ACAT1, SRPK1, EPS15L1, BTN3A2, PRDX2, PXDN, DNAAF4, PRUNE1, LAMTOR5, RAD51AP1, HDDC2,
ZIM2, CERS6, PSEN1, COQ2, RAN, GRB10, SNORA70, PDGFB, NAA15, RRAGC, MBP, PDE3B, PAPSS1, H2AZ1, CYP1B1, ALDH1A2, EPAS1, TUBA1A, TNFSF10, IL18, CELF2, HSPA5, RPL14, MANF, STAR,
MCAM, MACROH2A1, ARHGEF7, PEX16, CTSC, GULP1, NEMP1, ZDHHC6, SNAPC1, MRPL42, KDM4C, TRAK1, MAGI1, HNRNPD, ADSL, PBK, VRK1, CDH10, ACKR3, PSMC2, BTN3A3, ASPM, DOCK10, SLC6A14, AKAP12,
WIF1, ZNG1F, SMARCD2, TMEM260, GNAI3, MICAL2, STAT2, PCNA, PTPN2, MORF4L1, APP, ACSBG1, RARS1, METTL3, CFAP298, MCTS1, LHX2, VWA8, ECPAS, PRPF19, ACP1, VAMP8, LTBP2, PPA1, PSMD12,
MTCH2, SCAMP1, ENSA, SIDT2, HSPD1, UQCRC1, APBA3, ERLIN1, IGFBP3, DYNLT1, COL17A1, MCUB, OR1D2, ZNHIT6, TTC3, ANXA3, ACAT2, ATP5MG, YWHAQ, MRPS14, ARL4C, GSTM3, CRYM, SEPHS1, CXCL14,
CKS2, NME1-NME2, ZFAND3, CRIM1, PDGFD, PTGER3, CMC2, LAMB4, SRSF11, GLDC, CCT5, TENT5A, CENPN, NHP2, GPM6B, LUC7L3, LAPTM4B, SMC4, PIGF, CYB5R1, KIF14, CRK, RMND1, DNAJA1, TLE4,
RPS20, MLLT11, FBXO5, DNAJC9, PSMB8, NDUFV2, WFS1, MAST4, ATP5F1B, VAMP1, CPE, LIMCH1, TTK, SYN2, TFRC, MTF2, MAGOH, SRGN, CD200, ANXA8, RAB2A, AMD1, TM2D3, ZNHIT3, PSIP1,
DLX4, PLAG1, SUMO2, DPYSL2, KLHL7, PDZRN3, TNS1, TRAPPC4, ASS1, KARS1, SF3B5, HLA-C, CEP350, HSP90AA1, POLR3C, EEF1E1, EXOSC7, PKP4, BUB1B, INPP1, PEX2, PBX3, REEP1, IMPACT, RRAGD,
NCAPG, CDKN2C, CXCL8, CAPZA2, RORA, MALT1, BCL2L13, SEC11A, BTF3, NFIB, SOX4, BRS3, MSH6, ZNF280A, AHCYL1, PPP2R3C, SHANK2, KIF11, ITM2A, CLDN10, PLSCR1, FRG1, SEMA5A, UBXN4, SERPINB7,
HEBP1, MT1X, DCN, DZANK1, C1QBP, LAMP1, PLPP1, PHF8, ENGASE, SPRR1B, LEPROT, HIRA, CNOT7, FAM174B, RECQL, ARPC2, NUP88, PWP1, MT1H, AXL, NEDD9, PPIG, TUBB4A, RASSF9, UNC50,
NASP, EIF2S1, ZWINT, SEC14L1, NUP107, DNAJC2, NFKBIA, LIAS, ARHGAP19, PSME1, PSMD6, SERPINE2, LTBP1, NUDT4, TOMM20, PGK1, EIF4A3, H2AZ2, DDX3Y, CDC123, PLA2G4B, BRD7, NUDT21, NUDT9, TBC1D9B,
SKP2, CYP11B1, HLA-E, KDM6B, HPRT1, SNX2, NDUFB5, SRSF7, CNIH4, FLG, SQOR, SRSF10, CDO1, DDX1, GPD1L, BBS9, PSMD1, TFDP1, PLPP3, HNMT, TAF1D, SNORD14E, NMRK1, VSNL1, RAB5IF,
BARD1, ATP8A1, ATP6V1H, YWHAZ, MBD4, RRM1, RFC2, RIOK2, STON1, HTATIP2, PCLAF, HSPA9, TRIP13, FILIP1L, ELF5, EMC7, TAF9, MCM2, TXN, RIPOR1, ENPP1, TNPO1, LY6D, SRPRB, LSM4,
PSMD14, FGF9, CCT3, RPS10, TARS1, SHCBP1, ITGA10, TMEM14A, MAP1B, TGFBI, GTF3A, RBM25, ISG20L2, LAP3, AP2M1, KPNB1, RNF13, RRM2, CENPS, HARS1, RAD50, COPB1, BRD2, PCM1, TOP2A,
ATG12, PSMG1, SRP72, SERINC1, SNORA69, DNAJA2, LEPROTL1, KRR1, ERAP2, HNRNPU, MELK, CD24P4, AAGAB, ESRRG, IMPA2, PRDX6, CADPS2, NGRN, TMEM70, BCKDHB, ART3, SGSM2, MAD2L1, ATIC, THADA,
PSMA2, SNRK, PBX2, GGH, RASGRP1, HLA-B, NUSAP1, HBA1, ATP6AP2, POLE2, CCNB1, HSDL2, LGALS7B, CTSB, DLGAP5, CD47, CCT2, SAT1, PRIM1, UBE2D3, FOXF2, MIF, ZWILCH, PDIA3, PSMA7,
ZNF573, EIF1AY, MNMIP1, NOVA1, GNL3, NEBL, MTX2, RXYLT1, SPC25, CENPA, AKR1C2, HSD11B1, EXOSC9, METAP2, ATP2C2, COPS4, CDK1, ACTN1, ATXN3, NDC80, ABAT, FAS, MLPH, SRSF5, SKAP2,
USP14, SNRPA1, FST, PSMA6, UBL5, TIMM8A, HSPA4, TFB2M, GSPT1, UQCRFS1, AGA, DYNC1LI1, HEY1, RPP40, PRPF40A, GTF2B, UBE2K, KIAA1549L, CASP6, EMP1, CENPU, NUDC, MARCKSL1, BUD31, C2CD3,
RIN3, HIKESHI, FBL, ATP5PO, ADIPOQ, UMPS, NUP37, DLGAP4, PEX13, KPNA2, APOBEC3B, RUNX1, EFEMP1, ASAH1, CDC42EP3, RACGAP1, RPN2, ERMAP, PSMB1, ETS2, EIF5B, NME7, EZH2, ACTR2, RAB14,
ARL6IP5, PYGL, MORC4, CDKN3, IGFBP7, NUDT1, CASQ1, ABCB7, WIPI1, EDF1, PTP4A2, NIT2, BTG1, PUM3, ADGRL2, MRPL13, ZBTB20, UBE2V1, UQCRC2, SSBP1, CEP192, EPRS1, TLCD3A, PSPH, ARID4B,
SH3BP5, ZKSCAN7, VDAC1, TEX10, SLC27A6, CTDSPL, FABP7, TIMM23, EFS, HNRNPM, ESD, EXPH5, CSNK1A1, RCHY1, ARPC3, PRRG4, ATP6V1D, COL1A2, ERGIC2, HMMR, SOBP, BUB3, SNW1, TRPS1, MRPL11,
TPM1, TMEM47, AKTIP, COL4A1, PANK4, ENTREP1, COL6A1, HOXB5, UTP18, FAXDC2, HSPA14, POGK, RUNX3, GAS2, PCSK2, OPHN1, ARHGEF40, ETFA, ARL1, SOWAHC, DHFR, PLXNC1, SRSF3, SLC26A10P, MDH1,
MRPL39, CDH11, MAPK13, LRRC59, HLA-A, NDUFS1, CSE1L, RPA2, DEGS1, EED, TRO, CA2, VPS33B, EIF2S2, ASF1A, HIBCH, CKAP2, USP12, HNRNPA1, ESF1, COL9A2, NPY1R, RPL37A, RAD51C, ATP5F1C,
TAF5, MSH2, PRPF4, EIF5, FOXN3, TBCB, CBR3, USO1, TUG1, SECISBP2L, PPP2R3A, FZD1, KLHL24, C21orf91, SULF1, ARHGEF2, GPRASP1, CLEC2B, BCLAF1, CDK7, NIPA2, DSG1, PSMB6, ARMC1, ARCN1,
GYG2, CKMT1A, CDYL, MTUS1, ADGRG2, RPL5, LDHB, VCAN, ZBTB35, ZEB2, AMIGO2, NDUFA8, TNFRSF21, CLIP1, IL1R2, AMZ2, RPS11, ENOSF1, MACIR, PSMA1, GCLC, VAT1, GSTM5, MRM3, AAK1,
PPP1R7, MFSD1, WAPL, DR1, SSBP3, FXYD6, JRKL, PARP2, CASP1, KDM5A, CKS1B, RPL39L, LTA4H, FBXO11, ADK, ZNF710, TP53AIP1, CRKL, PPP2R5C, RDX, NEFL, CCNB2, ALDH3A2, COL14A1, TUBB3,
DKK1, NIP7, DNM1L, NUP205, RPS16, POGLUT1, ODR4, SIN3B, PRPF18, UBE2G2, WNT4, PAICS, MLANA, UQCR10, THBS1, LMCD1, ZNF236, YWHAB, PSMB4, FOXC1, ANP32A, MTPAP, LYRM4, TUSC3, TM2D1,
ACTR3, MRFAP1L1, IL20RB, THY1, MAL, MRPS15, HNRNPC, LAMA4, COX6B1, PON2, GNB1, HEPH, CDCA4, UGP2, RPS9, LGR5, BRCA1, GINS2, TBC1D15, PRC1, TIPIN, SIVA1, NMI, TCEAL2, AMMECR1,
AURKA, ZC3H15, DCT, ASNSD1, NUDT15, EIF4E2, M6PR, TSG101
